# phosphatidylinositol 3-kinase complex, class III, type I

Organism: Rattus norvegicus
Source: Gene Ontology annotations
Aspect: cellular component
Evidence codes: IBA biological aspect of ancestor

A class III phosphatidylinositol 3-kinase complex that is involved in autophagy. In budding yeast, this complex consists of Vps30p, Vps34p, Apg14p and Vps15p.

Genes annotated directly: part of, IBA (4):
- Pik3c3 (phosphatidylinositol 3-kinase, catalytic subunit type 3)
- Becn1 (beclin 1)
- Becn2 (beclin 2)
- Pik3r4 (phosphoinositide-3-kinase, regulatory subunit 4)

Identifier: GO:0034271
Synonyms: autophagy-specific phosphatidylinositol 3-kinase (PtdIns3K) complex
Parent terms: is a phosphatidylinositol 3-kinase complex, class III
